Disease: Aganglionosis, Rectosigmoid Colon
Species: Homo sapiens
Database: DisGeNET, curated associations
UMLS: C1257840
Class: Congenital Abnormality

Associated genes (15):
- BMI1 (BMI1 proto-oncogene, polycomb ring finger): score 0.30; CTD; 1 papers
- ECE1 (endothelin converting enzyme 1): score 0.30; CTD; 1 papers
- EDN3 (endothelin 3): score 0.30; CTD; 4 papers
- EDNRB (endothelin receptor type B): score 0.30; CTD; 1 papers
- GDNF (glial cell derived neurotrophic factor): score 0.30; CTD; 2 papers
- NRG1 (neuregulin 1): score 0.30; CTD; 1 papers
- RET (ret proto-oncogene): score 0.30; CTD; 2 papers
- CAVIN2 (caveolae associated protein 2): score 0.30; CTD; 1 papers
- UTP25 (UTP25 small subunit processome component): score 0.30; CTD; 1 papers
- AFAP1-AS1 (AFAP1 antisense RNA 1): score 0.30; CTD; 1 papers
- MIR128-1 (microRNA 128-1): score 0.30; CTD; 1 papers
- MIR195 (microRNA 195): score 0.30; CTD; 1 papers
- MIR206 (microRNA 206): score 0.30; CTD; 1 papers
- MIR218-1 (microRNA 218-1): score 0.30; CTD; 1 papers
- LCT-AS1 (LCT antisense RNA 1): score 0.30; CTD; 1 papers
